GO0043297 apical junction assembly
Homo sapiens, miEAA, miRWalk GO mature

microRNAs (32):
- hsa-miR-196a-5p
- hsa-miR-16-5p
- hsa-miR-146b-5p
- hsa-miR-124-3p
- hsa-miR-744-5p
- hsa-mir-31
- hsa-miR-34a-5p
- hsa-miR-296-3p
- hsa-miR-302b-3p
- hsa-miR-372-3p
- hsa-miR-221-3p
- hsa-miR-31-3p
- hsa-miR-375-3p
- hsa-miR-320a-3p
- hsa-miR-200c-3p
- hsa-miR-31-5p
- hsa-miR-133a-3p
- hsa-miR-615-3p
- hsa-miR-130b-5p
- hsa-miR-122-5p
- hsa-miR-455-3p
- hsa-miR-1-3p
- hsa-miR-320c
- hsa-miR-125b-5p
- hsa-miR-138-5p
- hsa-miR-559
- hsa-miR-661
- hsa-miR-769-3p
- hsa-miR-185-5p
- hsa-miR-155-5p
- hsa-miR-222-3p
- hsa-miR-320b
